Transcription factor: INSM2 (INSM transcriptional repressor 2)
Species: Homo sapiens
Database: ChEA3 tissue library, lymphatic
Content: genes co-expressed with the factor in samples of this tissue

Co-expressed genes (300):
WBP1LP8 KCTD10P1 HPRT1P1 CTD-2195M15.1 MTND5P31 GU182360.3 RP11-758H6.1 SUMO2P18 ATP5PDP1 PPP1R14BP5 GOLGA6L11P CHRNA9 RP11-548B3.3 MTND6P12 KATNBL1P3 RP5-930J4.5 KRT8P29 OR4H6P SRSF10P1 CTBP2P2 RP11-318G8.2 HAUS8P1 RP11-307N16.7 RP11-793L10.1 RP11-524L6.3
RP11-448N11.1 CTA-326K9.1 RP1-249C1.1 XGY1 C5orf47 RP11-140I16.2 APOBEC4 CTD-2315A10.2 HSPD1P11 GOLGA6L16P CASR RP11-368P15.1 C1QL1P1 RP11-366N18.2 GAPDHP47 PTCD2P1 AC073387.2 OR5S1P RP3-509I19.6 MIX23P2 RP4-680D5.4 RP11-313I2.5 RP11-278C7.2 CLUHP8 BRD7P6
TPMTP3 CFAP77 RP11-459D20.1 PAICSP6 RP11-438E8.2 GZMB BTF3L4P3 MTHFD2P4 OR51F4P RP11-278I4.1 HMGB1P38 LA16C-60G3.7 C1GALT1P1 ATP5F1AP4 MEP1AP4 RP5-967N21.7 IL10 MTCO3P19 SPCS2P3 AC007679.4 RP11-137N23.1 IFNG AC079809.2 RP1-102E24.9 RP11-91J3.1
RP11-170L3.4 PRELID1P2 RP11-162I7.2 RP11-1H8.1 CICP3 CTD-2538A21.1 CCL1 GFRA4 RPSAP13 AC007559.1 LY6G6C FO538757.2 RP11-436M15.1 RP11-511I11.2 RP11-648M2.1 TUBB1P1 PIGFP2 NIPA2P4 PRYP4 ILF2P1 AC009310.1 RP11-511I11.1 GAPDHP45 TUBBP10 RP11-307E17.9
RP11-757H14.2 BTF3P13 RP11-201K10.3 RPL5P11 AC018892.3 GAPDHP21 AC012362.3 LHX1 LAMTOR5P1 AC024082.4 RPS17P13 CICP7 PGDP1 SCDP1 RP3-344J20.3 RP11-214N16.2 CD274 COX6B1P2 KRT8P25 COX6CP3 CHCHD2P3 SALL4P2 HNRNPKP1 RP11-328J14.2 RP11-8H2.1
TAS2R10 IL33R MED28P6 BRWD1P3 GAPDHP22 RP11-598O8.1 FOXD4L1 RP11-384B12.3 RP11-734C14.2 AC010492.2 RNF157 HNRNPA1P74 RP5-1170D6.1 CTC-554D6.1 PPIAP28 RP11-602M11.4 HAVCR2 ZNF652P1 AC024937.2 MTCO3P9 AC009303.3 PRELID3BP3 RPL7AP25 PAX4 AC104308.2
IL26 RP11-278L15.7 RNASE8 OR5P1P RP11-344L21.1 CTC-463N11.1 RPLP0P7 GZMA HMGB1P23 NUDT19P3 FCF1P5 AC138744.2 MTCO1P19 SOHLH1 LACC1 RPS20P20 PAICSP1 NDUFB4P12 RP11-735A19.2 TMA16P1 VN1R3 SMIM9 RP1-199J3.5 RP11-367O10.1 LRIT1
RP11-757G14.3 RP1-140J1.4 SAMM50P1 ZNF726 ZNF736P1Y RP11-448N11.2 CETN4P GNLY RP11-173G21.1 ATP6V0E1P2 RPL21P104 ERI1 ATF4P4 RP11-1394O16.1 RP11-557J10.3 RPL26P34 ENPP6 RP1-128M12.3 SLC4A9 CTB-167G5.3 GPAT3 ASNSP1 RP11-120B7.1 RP1-28C20.1 RP11-295P9.2
KRT8P22 GCNT1P2 RP11-32P22.1 OR7E11P TANK MTMR6 CTB-162E12.1 RP11-1H8.4 RP11-420H19.1 YRDCP2 CTB-158E9.2 AFG2A CTD-3107M8.1 FTH1P1 GAPDHP32 MTCO2P22 LRRC37A13P TGM5 HMGB1P16 ASS1P7 MMP13 RP11-274J15.2 MTRF1LP1 SNX32 MYL12BP1
IFIT1P1 HMGN2P18 MTND1P6 CTC-571O20.1 IL36G RP11-432B6.1 AC006539.2 BNIP3P38 CCIN POC1B TPT1P11 AC093716.1 ADAM1A RP11-18O15.1 AC012497.2 PGD VSX2 PHKG1P1 PTTG1P1 SYT11 OR4D8P DDIT4L RP11-540B6.2 FRMD4B CTD-2384B9.1
RPS2P39 RP11-686D22.7 MTND5P26 SPATA31D2P RP11-582E3.4 RP1-39G22.4 ZNF92P2 PRH1-PRR4 CTD-3187F8.7 AC068491.3 NOP56P3 RPL7AP73 SLFN13 NDFIP2 BTF3P12 SHC4 OPN1MW3 OR1Q1 PPIAP32 OCM2 RP5-849L7.1 RPL5P2 DPRXP3 RPL19P14 ACTBP12
ACTG1P24 CLDND1 CHCHD2P11 CSTF2T RPL12P9 SLAMF7 LTA RP11-615J4.4 LIMK2 PPIAP25 RP11-55C6.1 RBPJP6 RP11-533K11.1 RP11-115M14.1 AC004066.2 RP4-633I8.3 SRGN RP4-591B8.2 RPL3P5 MB21D2 OXNAD1 AGK OR5AP1P MTND2P29 RP11-216N21.1
